microRNA: rco-miR396
Species: Mus musculus
Database: DIANA-TarBase v9

Targets supported by HITS-CLIP (3):
Abcb7, Lif, Tnrc6a
